Gene list: PMC10538627__F2
Species: Homo sapiens
Database: Harmonizome dataset PFOCR Pathway Figure Associations 2024
Description: Research progress on the role of the Wnt signaling pathway in pituitary adenoma (Pathway Figure Optical Character Recognition, )
Study: PMC10538627
Link: https://pfocr.wikipathways.org/figures/PMC10538627__F2.html
Set type: pathway
Association: protein-pathway associations extracted from figures in published literature
Measurement: association by literature curation

Genes (9):
- APC (APC regulator of Wnt signaling pathway)
- AXIN1 (axin 1)
- AXIN2 (axin 2)
- CTNNB1 (catenin beta 1)
- GSK3B (glycogen synthase kinase 3 beta)
- LRP5 (LDL receptor related protein 5)
- LRP6 (LDL receptor related protein 6)
- WIF1 (Wnt inhibitory factor 1)
- WNT4 (Wnt family member 4)
